phosphoribosyl-ATP diphosphatase activity
Pseudomonas aeruginosa PAO1, Gene Ontology annotations

Catalysis of the reaction: 1-(5-phospho-D-ribosyl)-ATP + H2O = 1-(5-phosphonatoribosyl)-5'-AMP + diphosphate + H+.

Identifier: GO:0004636
Synonyms: phosphoribosyl-ATP pyrophosphatase activity
Parent terms: is a pyrophosphatase activity
Aspect: molecular function
Evidence codes: IEA electronic annotation

Genes annotated directly (2):
- hisE (phosphoribosyl-ATP pyrophosphatase): enables, IEA
- hisI (phosphoribosyl-AMP cyclohydrolase): enables, IEA
